Organism: Mus musculus
Source: Gene Ontology annotations
Aspect: cellular component
Evidence codes: IEA electronic annotation; ISO sequence orthology; ISS sequence or structural similarity

Genes annotated directly (10):
- Antxr1 (anthrax toxin receptor 1): located in, ISS; IEA; ISO
- Apc2 (APC regulator of WNT signaling pathway 2): located in, ISO
- Cd44 (CD44 antigen): located in, ISS; ISO
- Itgav (integrin alpha V): located in, IEA; ISO
- Itgb3 (integrin beta 3): located in, IEA; ISO
- Pdpn (podoplanin): located in, ISS; IEA; ISO
- Rab40b (Rab40B, member RAS oncogene family): is active in, ISO | located in, ISS; IEA; ISO
- Rap2a (RAS related protein 2a): is active in, ISO | located in, ISS; IEA; ISO
- Slc39a6 (solute carrier family 39 (metal ion transporter), member 6): located in, ISS; IEA; ISO
- Syne2 (spectrin repeat containing, nuclear envelope 2): located in, ISO

Genes annotated directly: located in, IEA (15):
- Plek2 (pleckstrin 2)
- Kcna2 (potassium voltage-gated channel, shaker-related subfamily, member 2)
- Cfl1 (cofilin 1, non-muscle)
- Nckap1 (NCK-associated protein 1)
- Fermt2 (fermitin family member 2)
- Cdc42 (cell division cycle 42)
- Vasp (vasodilator-stimulated phosphoprotein)
- Fap (fibroblast activation protein)
- Piezo1 (piezo-type mechanosensitive ion channel component 1)
- Epha2 (Eph receptor A2)
- Pdxp (pyridoxal (pyridoxine, vitamin B6) phosphatase)
- Dock8 (dedicator of cytokinesis 8)
- Dpp4 (dipeptidylpeptidase 4)
- Cspg4 (chondroitin sulfate proteoglycan 4)
- Plxnd1 (plexin D1)

GO term: lamellipodium membrane
The portion of the plasma membrane surrounding a lamellipodium.
Identifier: GO:0031258
Parent terms: is a cell projection membrane; is a leading edge membrane; part of lamellipodium
